DNA replication initiation
Homo sapiens, miEAA, miRPathDB Reactome mature

microRNAs (4):
- hsa-miR-193b-3p
- hsa-miR-3605-5p
- hsa-miR-888-3p
- hsa-miR-145-3p
